15608061-Table1
Homo sapiens, Harmonizome dataset GeneSigDB Published Gene Signatures

Study: PMID:15608061
Link: http://genesigdb.org/genesigdb/signaturedetail.jsp?signatureId=15608061-Table1
Set type: PubMedID
Association: gene-PubMedID associations by PubMedID of publication reporting gene signature
Measurement: association by data aggregation

Genes (42):
TM4SF1, SCGB1D2, PNRC1, IL6, PDLIM1, PICALM, ANXA1, CCL20, ACTG1, DDB1, BAP1, EIF4A1, STRN4, SEMA3B, PFN1, SOD2, YWHAE, CLDN4, GADD45B, SEC61B, JUNB, KRT6B, PDCD5, LMNA, CXCL6,
ZYX, CXCL8, RASD1, ST13, PPM1G, KRT7, HMGN1, DDX5, CXCL3, CXCL2, LGALS3, AREG, LIF, JUND, CST3, CXCL1, TACSTD2
